# NKX2-5 (NK2 homeobox 5)

Organism: Homo sapiens
Source: ChEA3 tissue library, prostate
Content: genes co-expressed with the factor in samples of this tissue

Co-expressed genes (300):
IQSEC2 PRSS41 SSX9P MAGEC2 CLRN3 APLN AC255093.1 SRRM3 SLITRK6 DDX43P3 AF277315.13 RP13-16H11.9 MAGEB2 HSPB1 VIL1 GUCY2D CTAG1B GRIN2D ABRACL CILP2 CCND1 YBX2 CTAG1A KRAS TM6SF2
KNOP1P5 PEG10 IGLVI-56 ZNF729 SMC1B JPH3 CGB2 SSX6P RP11-402P6.15 RGS2 AC010091.1 ALDH3A2 VN1R87P SLC47A1P1 CTD-3187F8.6 MAGEL2 GFY FAM111B RP1-142F18.2 DPEP3 RP4-725G10.4 RP3-422G23.4 SV2A SSX3 TM4SF5
SSX2 RP11-1E11.1 VWA5B2 ZNF98 GRM8 IGLVV-58 CTAG2 CCKBR SSX2B RP11-206L10.17 GON4L TCF15 LL0YNC03-29C1.1 MFSD6L RIBC2 ZDHHC19 PXMP2 AC005307.3 BMP6P1 ALDH5A1 TMT1B REPS1 TNNI3 TMT1A DPPA5
CGN CSRNP2 PTH2 SMPDL3A ICAM5 RP11-763B22.7 HMOX2 PON1 CRLF1 CAMK2N2 NUCKS1 IQGAP3 RARRES2P11 ACY3 DMRT3 SPDYC EPHA3 AC255093.2 ZNF723 RASA4 MLLT10P1 MSI1 AC104073.1 TPTE HNF1A
ENSA IRX5 IGHV7-81 AF146191.6 MLLT10P2 RP11-381E24.1 PCDHB6 RSL24D1P3 PRSS21 FOXO1B PCDHB17P LIG1 ASB9 UCP1 ZNF789 RALGPS2 RP11-551L14.7 PCDHA13 CGB1 DBX2 RBMXP2 IGLVIV-59 CTC-451P13.1 PHETA2 CITED2
RP11-746P2.3 IRX3 ANKRD26P1 BNIP3P30 RASGEF1A TOMM20 RP11-561N12.2 POU4F2 GPR37 AP000445.1 DOK6 PAPSS1 PCDHA1 ZNF681 RP11-1217F2.22 HNRNPA1 GUCY1A2 ECEL1P3 CDKN1B HBE1 FAM50B CAMK2D MAGEA4 EZHIP CR769776.3
CLIP2 ANP32E AGGF1P10 TBC1D3JP RTN4RL1 NEK2 IPO9 FAM20B ZNF311 ADSS1 HMGCS1 GABRB1 ZNF676 AF196972.3 CDK2AP2P3 LBX2 AC009237.11 HTR1F HLA-DQB1 MYRF PTGER4P3 CA11 FOXD4L1 NEMP1 HOXC10
HSPA2 JAKMIP2 GAL3ST1 SRGAP2B CYP2C8 RP11-22B23.1 PITX3 TMED10P2 VN1R110P GUSBP12 RP11-72M10.4 NUF2 VN1R13P RADX RBM22P5 FEM1AP2 BCL2L12P1 IGHVII-78-1 DAZAP2 PRAMEF22 RP11-187C18.3 SPZ1 NECAB2 UCHL5 PPY2P
PCDHA3 SLC39A1 POLE PRDM13 UBL5P3 DCAF12L2 RBM8A RPRD2 PYGO2 ACTG1P1 SLC25A1P3 PCDHA5 RBM22P3 URB2 PCDH20 WBP11P1 ABCB10 FDPS ATP1A3 DUX4L34 TLX2 OR1F1 RP11-373N24.2 RP11-478C6.1 GTF3AP1
HNF4G RP11-530A18.1 ACOT12 JTB AC010900.2 MEIOB RPL38P4 RP11-708J19.3 LL22NC03-30E12.13 DUX4L9 SLC6A3 MUC13 SEPHS1P6 CHD1L TXNRD3 RP11-22B23.2 GABRB2 SLC38A4 BCL9P1 MCFD2P1 GPR35 PTMAP5 KRT18P63 NUP133 ZNF716
RP11-440D17.5 ADGRB1 PLEKHF2 HSD17B11 CYCSP12 RPSAP39 RP11-201K10.3 DPPA2P3 RP3-522D1.2 ZNF492 RP11-407N17.3 RP11-435F17.3 ALG1L6P RP11-731C17.1 PCDHA7 RPL3P13 AC007969.4 AQP12A RP4-801G22.3 AC092159.1 AC092578.1 RP11-756P10.1 CTD-2301A4.1 ALG1L7P MTND4LP17
RP4-771M4.2 GUSBP10 Z95704.3 RPS17P1 RHOT1P1 RP3-336K20__B.2 RP4-633H17.2 RP11-270B14.1 MTND3P16 ACTN4 PRSS46P RP4-682E18.1 RP11-122G18.9 RPL6P9 GABRA1 AC016561.1 FNDC11 CH507-216K13.1 RP11-1113L8.2 RP11-98D18.7 LIN28AP1 RIMS3 RP11-690C23.3 DTL PABPC1P7
